# meiotic spindle

Organism: Bos taurus
Source: Gene Ontology annotations
Aspect: cellular component
Evidence codes: IBA biological aspect of ancestor; IEA electronic annotation; ISS sequence or structural similarity

A spindle that forms as part of meiosis. Several proteins, such as budding yeast Spo21p, fission yeast Spo2 and Spo13, and C. elegans mei-1, localize specifically to the meiotic spindle and are absent from the mitotic spindle.

Genes annotated directly (2):
- GSK3B (glycogen synthase kinase 3 beta): is active in, IEA
- SHCBP1L (SHC binding and spindle associated 1 like): is active in, IBA | located in, IEA

Genes annotated directly: located in, IEA (4):
FBXO5, MAPK15, SIRT2, CNTRL

Genes annotated directly: located in, ISS (4):
- HSPA2 (heat shock protein family A (Hsp70) member 2)
- SKA1 (spindle and kinetochore associated complex subunit 1)
- SKA2 (spindle and kinetochore associated complex subunit 2)
- SKA3 (spindle and kinetochore associated complex subunit 3)

Further genes annotated to more specific terms (3):
PGRMC1, AURKB, KASH5

Identifier: GO:0072687
Parent terms: is a spindle
Child terms with annotated genes: meiotic spindle pole (2); meiotic spindle midzone (2)
